alk in cardiac myocytes
Homo sapiens, Harmonizome dataset Biocarta Pathways

Link: http://cgap.nci.nih.gov/Pathways/BioCarta/h_alkPathway
Set type: pathway
Association: protein-pathway associations from curated pathways
Measurement: association by literature curation

Genes (27):
SMAD6 RFC1 SMAD1 BMP2 BMPR1A MEF2C BMP4 TGFB2 BMPR2 CHRD BMP7 BMP5 NPPA SMAD4 MAP3K7 NPPB TGFBR1 NKX2-5 TGFB1 MYL2 TGFB3 GATA4 SMAD5 TGFBR2 NOG
ATF2 BMP10
